Relations of Homo sapiens SYCP1 in MSigDB transcription factor motif sets, through Pathway Commons

SYCP1 has its expression controlled by LEF1.